microRNA set: positive regulation of kidney development (GO:0090184)
Species: Mus musculus
Database: miEAA, GO Annotations indirect mature

microRNAs (19):
- mmu-miR-106b-5p
- mmu-miR-124-3p
- mmu-miR-124-5p
- mmu-miR-145a-5p
- mmu-miR-17-5p
- mmu-miR-1933-3p
- mmu-miR-202-3p
- mmu-miR-202-5p
- mmu-miR-20a-5p
- mmu-miR-3074-2-3p
- mmu-miR-324-3p
- mmu-miR-343
- mmu-miR-3473c
- mmu-miR-431-5p
- mmu-miR-471-5p
- mmu-miR-669e-5p
- mmu-miR-677-5p
- mmu-miR-706
- mmu-miR-712-5p
